microcephalic osteodysplastic primordial dwarfism type I
Homo sapiens, Alliance of Genome Resources disease annotations

An osteochondrodysplasia that is a form of microcephalic osteodysplastic primordial dwarfism that is characterized by dwarfism, microcephaly, mental retardation, brain malformations, and ocular, auditory sensory deficits and that has material basis in homozygous or compound heterozygous mutation in the RNU4ATAC gene, encoding a small nuclear RNA component of the U12-dependent spliceosome, on chromosome 2q14.2.

Identifier: DOID:0060608
Synonyms: brachymelic primordial dwarfism; cephaloskeletal dysplasia; low-birth-weight dwarfism with skeletal dysplasia; microcephalic osteodysplastic primordial dwarfism type 1; MOPD 1; MOPD1
Parent terms: is a autosomal recessive disease; is a Microcephalic Osteodysplastic Primordial Dwarfism
Evidence codes: IAGP association of genotype and phenotype

Associated genes (1):
- RNU4ATAC (RNA, U4atac small nuclear): implicated, IAGP
